microRNA set: response to acetylcholine (GO:1905144)
Species: Mus musculus
Database: miEAA, GO Annotations indirect mature

microRNAs (28):
mmu-miR-324-3p, mmu-miR-1958, mmu-miR-672-3p, mmu-miR-1933-3p, mmu-miR-148a-3p, mmu-miR-140-5p, mmu-miR-876-3p, mmu-miR-669c-3p, mmu-miR-3067-5p, mmu-miR-467f, mmu-miR-669e-5p, mmu-miR-466f-3p, mmu-miR-431-5p, mmu-miR-130a-3p, mmu-miR-148b-3p, mmu-miR-19b-3p, mmu-miR-706, mmu-miR-3074-2-3p, mmu-miR-19a-3p, mmu-miR-130b-3p, mmu-miR-677-5p, mmu-miR-466q, mmu-miR-7b-5p, mmu-miR-155-5p, mmu-miR-301a-3p,
mmu-miR-301b-3p, mmu-miR-152-3p, mmu-miR-128-3p
